Organism: Homo sapiens
Source: DISEASES (Jensen lab), knowledge channel; confidence from 1 to 5

Genes annotated directly (2):
- SNCA (synuclein alpha): confidence 4, AmyCo; UniProtKB-KW | confidence 5, MedlinePlus
- SNCAIP (synuclein alpha interacting protein): confidence 4, AmyCo; UniProtKB-KW

Genes annotated directly: confidence 4, UniProtKB-KW (36):
- EIF4G1 (eukaryotic translation initiation factor 4 gamma 1)
- MAPT (microtubule associated protein tau)
- VPS13C (vacuolar protein sorting 13 homolog C)
- ATXN2 (ataxin 2)
- PTPA (protein phosphatase 2 phosphatase activator)
- RAB39B (RAB39B, member RAS oncogene family)
- CHCHD2 (coiled-coil-helix-coiled-coil-helix domain containing 2)
- UQCRC1 (ubiquinol-cytochrome c reductase core protein 1)
- ACBD6 (acyl-CoA binding domain containing 6)
- DNAJC6 (DnaJ heat shock protein family (Hsp40) member C6)
- TMEM230 (transmembrane protein 230)
- TH (tyrosine hydroxylase)
- NR4A2 (nuclear receptor subfamily 4 group A member 2)
- PTRHD1 (peptidyl-tRNA hydrolase domain containing 1)
- SLC6A3 (solute carrier family 6 member 3)
- COQ2 (coenzyme Q2, polyprenyltransferase)
- HTRA2 (HtrA serine peptidase 2)
- TAF1 (TATA-box binding protein associated factor 1)
- GCH1 (GTP cyclohydrolase 1)
- FBXO7 (F-box protein 7)
- PLA2G6 (phospholipase A2 group VI)
- TMEM175 (transmembrane protein 175)
- TRPM7 (transient receptor potential cation channel subfamily M member 7)
- SLC18A2 (solute carrier family 18 member A2)
- GIGYF2 (GRB10 interacting GYF protein 2)
- PRKRA (protein activator of interferon induced protein kinase EIF2AK2)
- PSAP (prosaposin)
- SYNJ1 (synaptojanin 1)
- RAB32 (RAB32, member RAS oncogene family)
- SLC30A10 (solute carrier family 30 member 10)
- DNAJC13 (DnaJ heat shock protein family (Hsp40) member C13)
- SLC39A14 (solute carrier family 39 member 14)
- ATP6AP2 (ATPase H+ transporting accessory protein 2)
- DCTN1 (dynactin subunit 1)
- WARS2 (tryptophanyl tRNA synthetase 2, mitochondrial)
- ATP1A3 (ATPase Na+/K+ transporting subunit alpha 3)

Genes annotated directly: confidence 4, AmyCo (6):
- AGRN (agrin)
- MAP1B (microtubule associated protein 1B)
- YWHAE (tyrosine 3-monooxygenase/tryptophan 5-monooxygenase activation protein epsilon)
- YWHAG (tyrosine 3-monooxygenase/tryptophan 5-monooxygenase activation protein gamma)
- YWHAQ (tyrosine 3-monooxygenase/tryptophan 5-monooxygenase activation protein theta)
- YWHAZ (tyrosine 3-monooxygenase/tryptophan 5-monooxygenase activation protein zeta)

Genes annotated directly: confidence 5, MedlinePlus | confidence 4, UniProtKB-KW (8):
PINK1, VPS35, GBA1, ATP13A2, PRKN, PARK7, LRRK2, UCHL1

Term: Parkinson's disease
A synucleinopathy that has material basis in degeneration of the central nervous system that often impairs motor skills, speech, and other functions.
Identifier: DOID:14330
Synonyms: idiopathic Parkinson's disease; idiopathic Parkinson disease; Lewy Body Parkinson's Disease; Lewy Body Parkinson Disease; Paralysis Agitans; Parkinson disease
Parent terms: is a synucleinopathy; is a Parkinsonism
Child terms with annotated genes: dopamine transporter deficiency syndrome (1)
